# absent hyoid bone

Organism: Mus musculus
Source: Mouse Genome Informatics, Mammalian Phenotype annotations of single-gene genotypes

absence of the U-shaped bone lying between the mandible and the larynx that supports the tongue muscles

Genes whose perturbation gives this phenotype (2):
- Tbx1 (T-box 1): Tbx1<tm1.1Dsr>/Tbx1<tm1.1Dsr> PMID:25209980
- Edn1 (endothelin 1): Edn1<tm1Utj>/Edn1<tm1Utj> PMID:8152482

Identifier: MP:0004205
Synonyms: absent lingual bone; absent tongue bone
Parent terms: is a abnormal hyoid bone morphology; is a decreased facial bone number
